GO term: cell-cell adhesion
Species: Macaca mulatta
Database: Gene Ontology annotations
Description: The attachment of one cell to another cell via adhesion molecules.
Identifier: GO:0098609
Parent terms: is a cell adhesion
Child terms with annotated genes: endocardial cushion fusion (4); homophilic cell-cell adhesion (128); heterophilic cell-cell adhesion (41); neuron cell-cell adhesion (11); leukocyte cell-cell adhesion (50); calcium-independent cell-cell adhesion (3); calcium-dependent cell-cell adhesion (26); neuronal-glial interaction involved in cerebral cortex radial glia guided migration (1); cell-cell adhesion mediated by integrin (17); homotypic cell-cell adhesion (35); heterotypic cell-cell adhesion (27); cell-cell adhesion mediated by cadherin (10); chorio-allantoic fusion (1); epithelial cell-cell adhesion (16); synaptic membrane adhesion (31)
Aspect: biological process
Evidence codes: IBA biological aspect of ancestor; IEA electronic annotation; ISS sequence or structural similarity

Genes annotated directly (2):
- CD34 (CD34 molecule): involved in, IBA; IEA; ISS
- THY1 (Thy-1 cell surface antigen): involved in, ISS

Genes annotated directly: involved in, IEA (66):
CDHR2, CLDN19, PLEKHG4B, CDH9, PLEKHA7, CDH10, FAT1, CDH1, LOC695935, CDH19, F6Z8S4, ICAM2, NINJ2, ICAM1, CDH20, CLDN6, CDH24, FGFRL1, CDH17, JAM2, CDH3, VNN1, CD33, CD200, CYFIP2,
ITGB2, PKD1, FLRT3, CDH11, CDH18, CSTA, DCHS2, PCDH15, MADCAM1, CDH6, UNC5D, LOC717486, VCAM1, CDH26, PRICKLE1, CDH12, F11R, EGFR, FAT4, ICAM5, CDH4, VMP1, ANXA9, CDH15, CRNN,
NINJ1, RAVER1, ESAM, CBLL1, BMP7, CDH5, CDH8, CDH7, ICAM4, ICAM3, CDH13, SELP, CDH22, EMCN, MMP24, CDH2

Genes annotated directly: involved in, IBA; IEA (18):
MPZ, PKP2, PKP1, PKP3, JUP, DSC3, FBLIM1, CD93, DSG1, CTNNA3, DSG2, SRPX2, ITGA5, JAM3, DSP, TMIGD1, ITGAL, A0A1D5QGH4

Genes annotated directly: involved in, IEA; IBA (10):
- ADGRL3 (adhesion G protein-coupled receptor L3)
- ARVCF (ARVCF delta catenin family member)
- CDH16 (cadherin 16)
- CDHR5 (cadherin related family member 5)
- CTNND1 (catenin delta 1)
- CTNND2 (catenin delta 2)
- DLG1 (discs large MAGUK scaffold protein 1)
- PECAM1 (platelet and endothelial cell adhesion molecule 1)
- PKP4 (plakophilin 4)
- VEZT (vezatin, adherens junctions transmembrane protein)

Genes annotated directly: involved in, IBA (76):
BOC, CDH23, CDON, CDSN, CHL1, CNTN1, CNTN3, CNTN4, CNTN5, CNTN6, CTNNA1, CTNNA2, CTNNB1, DCC, DCHS1, DLG2, DLG3, DLG4, DSC1, DSC2, DSG3, DSG4, EPCAM, ICOS, IGDCC3,
IGDCC4, IGSF11, IGSF5, ITGA1, ITGA10, ITGA11, ITGA2, ITGA2B, ITGA3, ITGA4, ITGA6, ITGA7, ITGA8, ITGA9, ITGAD, ITGAM, ITGAV, ITGB1, ITGB4, ITGB5, ITGB6, ITGB7, ITGB8, ITGBL1, KIRREL1,
KIRREL2, KIRREL3, LIMS1, LIMS2, LPP, LRRC7, MPZL2, MXRA5, NCAM2, NEO1, NFASC, NPHS1, NRCAM, PCDH8, PERP, PLPP3, PRTG, TJP1, TJP2, TJP3, TLN1, TLN2, TMEM47, TMIGD2, VSIG10,
VSIG10L2

Further genes annotated to more specific terms (217):
A0A5F7ZGD0, ACVR1, ADAM9, ADD2, ALCAM, AMIGO1, AMIGO2, AMIGO3, APOA4, ASTN1, ASTN2, ATP2C1, BLOC1S4, BSG, CADM1, CADM2, CADM3, CADM4, CAMSAP3, CBLN1, CCL5, CCN3, CD177, CD2, CD209,
CD44, CD48, CD58, CD6, CD99, CDHR1, CDK5R1, CEACAM18, CEACAM19, CELSR2, CELSR3, CLDN1, CLDN3, CLSTN1, CLSTN2, CLSTN3, CNTN2, CRB1, CRB2, CRTAM, CX3CR1, CXADR, DSCAM, DSCAML1, ELFN2,
EMB, EZR, F6S8K5, F6T3S2, F6YVT1, F7GYM2, FAT2, FER, FERMT3, FGA, FGB, FGG, FLOT1, GATA1, GATA5, GCNT1, GOLPH3, GPC4, GPR35, GRID2, HMCN1, IGSF23, IGSF9, IGSF9B, IL1B,
IL1RAP, ITGB3, IZUMO1, JAG2, JAML, KIFC3, KIT, LAMB1, LINGO3, LOC106995376, LOC694289, LOC698874, LOC699873, LOC699998, LOC701476, LOC708398, LOC714190, LRFN1, LRFN4, LRFN5, LRRC4, LRRC4B, LRRC4C, LSAMP, MEGF10,
MEGF11, MIP, MSN, MYPN, NCAM1, NECTIN1, NECTIN2, NECTIN3, NECTIN4, NEGR1, NEXN, NLGN1, NLGN3, NPTN, NRXN1, NRXN2, NRXN3, NT5E, NTM, NTNG1, NTNG2, OLR1, OPCML, P2RY12, PALLD,
PARVA, PCDH1, PCDH10, PCDH11X, PCDH12, PCDH17, PCDH18, PCDH19, PCDH20, PCDH7, PCDH9, PCDHA10, PCDHA13, PCDHA9, PCDHAC2, PCDHB1, PCDHB12, PCDHB13, PCDHB14, PCDHB16, PCDHB2, PCDHB3, PCDHB4, PCDHB5, PCDHB7,
PCDHB8, PCDHGA11, PCDHGB5, PCDHGB6, PCDHGC3, PCDHGC5, PDGFRA, PEAR1, PLXNB2, PODXL2, POPDC1, POPDC2, POPDC3, POSTN, PPIA, PTK7, PTPRD, PTPRF, PTPRM, PTPRS, PTPRT, PVR, RAC2, RAP2B, RET,
ROBO1, ROBO2, ROBO3, ROBO4, ROCK1, S100A8, S100A9, SCARF1, SCARF2, SDK1, SDK2, SELE, SELL, SELPLG, SEMA4D, SERPINB8, SLC6A4, SLITRK2, SLITRK3, SLITRK5, SPARCL1, STK10, STXBP1, STXBP3, SYK,
TENM1, TENM2, TENM3, TENM4, TGFB2, TGFBI, TGFBR2, THBS4, TNF, TNIP1, TUBB1, TYRO3, UBASH3B, UMOD, VCL, XG, ZAP70
